Relations of Homo sapiens ILDR2 in curated interaction databases, through Pathway Commons

ILDR2 interacts with AFDN (BioGRID) [PMID 34079125]; ATG16L1 (BioGRID) [PMID 37689310]; CHRNA4 (BioGRID) [PMID 33961781]; DIRAS3 (BioGRID) [PMID 34079125]; GJA1 (BioGRID) [PMID 34079125]; H1-2 (IntAct/BioGRID) [PMID 30021884]; H1-5 (IntAct/BioGRID) [PMID 30021884]; HSD17B12 (BioGRID) [PMID 27353377]; HSPA5 (BioGRID) [PMID 33863978]; KCNJ2 (IntAct) [PMID 32541000]; KRAS (BioGRID) [PMID 34079125]; LMNA (BioGRID) [PMID 27353377]; LYN (BioGRID) [PMID 34079125]; MBOAT7 (BioGRID) [PMID 27353377]; OCLN (BioGRID) [PMID 34079125]; P4HB (BioGRID) [PMID 33863978]; PVALB (BioGRID) [PMID 27353377]; RAB11A (BioGRID) [PMID 37232246]; RAB25 (BioGRID) [PMID 37232246]; SFN (IntAct) [PMID 15778465]; SH3TC1 (BioGRID) [PMID 27353377]; ZNF224 (BioGRID) [PMID 27353377]; ZNF70 (BioGRID) [PMID 27353377].